protein localization to synapse
Danio rerio, ZFIN single-gene phenotypes, by affected structure or process

Any process in which a protein is transported to, and/or maintained at the synapse, the junction between a nerve fiber of one neuron and another neuron or muscle fiber or glial cell.

Identifier: GO:0035418
Synonyms: protein localisation to synapse
Parent terms: is a protein localization to cell junction
Aspect: biological process

Genes whose perturbation gives this phenotype (1):
- clrn1 (clarin 1): (disrupted) s356tTg + MO1-clrn1 + MO2-clrn1 + MO3-clrn1 (AB) ZDB-PUB-141105-6
